Set: Multi-infarct dementia
Species: Homo sapiens
Database: Enrichr library DisGeNET
Set type: genes associated with a disease
Resource: https://www.disgenet.org

Genes (22):
APOE, AD16, FLT1, TP53, IL6, EIF4E, NPPA, SST, FGFR1, RPS6, AVP, GPX1, NOTCH3, APP, IGF1, MMP2, IL1A, EPO, CUX1, MTOR, BDNF, IL1B
